Highly expressed in Mesenchymal stem cell derived liver
Mus musculus, miEAA, Cellular miRNAome Highly expressed mature

microRNAs (15):
mmu-miR-100-5p mmu-miR-30a-5p mmu-miR-125a-5p mmu-miR-22-3p mmu-miR-27a-3p mmu-let-7c-5p mmu-miR-10a-5p mmu-miR-21a-5p mmu-let-7f-5p mmu-miR-99b-5p mmu-miR-127-3p mmu-miR-191-5p mmu-miR-92a-3p mmu-miR-143-3p mmu-miR-26a-5p
